FCHSD1 (Homo sapiens): relations recorded in MSigDB transcription factor motif sets

FCHSD1 has its expression controlled by CUX1; EGR1; EGR2; EGR3; HOXA3; JUN; MAFG; NFE2L1; NFE2L2; PAX4; PITX2; POU1F1; POU2F1; SP1; VSX1.